GO term: azetidine-2-carboxylic acid acetyltransferase activity
Species: Candida dubliniensis CD36
Database: Gene Ontology annotations
Description: Catalysis of the reaction: L-azetidine-2-carboxylic acid + acetyl-CoA = CoA-SH + N-acetyl azetidine-2-carboxylic acid.
Identifier: GO:0046941
Parent terms: is a N-acetyltransferase activity
Aspect: molecular function
Evidence codes: IEA electronic annotation

Genes annotated directly (1):
- CD36_32320 (uncharacterized protein): enables, IEA
